nemaline myopathy
Caenorhabditis elegans, Alliance of Genome Resources disease annotations

A congenital myopathy characterized by generally non-progressive muscle weakness of varying severity and problems with the tone and contraction of skeletal muscles. The muscle cells contain abnormal clumps of threadlike material called nemaline bodies.

Identifier: DOID:3191
Synonyms: nemaline body disease; nemaline myopathies; nemaline rod disease; nemaline rod myopathy; Rod Body Disease; Rod-Body Myopathies
Parent terms: is a congenital myopathy
Child terms with annotated genes: congenital myopathy 4B (1); nemaline myopathy 10 (1); nemaline myopathy 7 (2); nemaline myopathy 5 (4)
Evidence codes: IEA electronic annotation

Associated genes (8):
- tnt-3 (TropoNin T;Troponin T): implicated via orthology, IEA based on up (Dme)
- act-4 (Actin;Actin-4): implicated via orthology, IEA based on Act88F (Dme)
- lev-11 (Levamisole resistant protein 11;Tropomyosin;Tropomyosin isoforms a/b/d/f;Tropomyosin isoforms c/e): implicated via orthology, IEA based on TPM2 (Hsa)
- act-2 (Actin-2): implicated via orthology, IEA based on Act88F (Dme)
- mup-2 (Troponin T): implicated via orthology, IEA based on up (Dme)
- tnt-4 (Troponin T, skeletal muscle): implicated via orthology, IEA based on up (Dme)
- act-1 (Actin-1): implicated via orthology, IEA based on Act88F (Dme)
- tnt-2 (Troponin T): implicated via orthology, IEA based on up (Dme)

Further genes annotated to more specific terms (3):
ctns-1 F53E2.2 tmd-2
